Organism: Homo sapiens
Source: miEAA, miRTarBase mature

microRNAs (2):
- hsa-miR-192-5p
- hsa-miR-26b-5p

microRNA set: RCBTB2
